Organism: Homo sapiens
Source: Enrichr library DisGeNET
Set type: genes associated with a disease
Resource: https://www.disgenet.org

Genes (48):
- CEP57 (centrosomal protein 57)
- NKX2-5 (NK2 homeobox 5)
- JAG1 (jagged canonical Notch ligand 1)
- GATA5 (GATA binding protein 5)
- GATA6 (GATA binding protein 6)
- CFC1 (cryptic, EGF-CFC family member 1)
- AVSD1 (atrioventricular septal defect 1)
- SOS2 (SOS Ras/Rho guanine nucleotide exchange factor 2)
- TRPM2 (transient receptor potential cation channel subfamily M member 2)
- KRAS (KRas proto-oncogene, GTPase)
- SPECC1L (sperm antigen with calponin homology and coiled-coil domains 1 like)
- RAP1B (RAP1B, member of RAS oncogene family)
- TALDO1 (transaldolase 1)
- BRAF (B-Raf proto-oncogene, serine/threonine kinase)
- SMAD4 (SMAD family member 4)
- TBX1 (T-box transcription factor 1)
- DHCR7 (7-dehydrocholesterol reductase)
- STRA6 (signaling receptor and transporter of retinol STRA6)
- TGDS (TDP-glucose 4,6-dehydratase)
- AGT (angiotensinogen)
- KMT2D (lysine methyltransferase 2D)
- NR2F2 (nuclear receptor subfamily 2 group F member 2)
- GJA8 (gap junction protein alpha 8)
- HRAS (HRas proto-oncogene, GTPase)
- ARSD (arylsulfatase D)
- SMAD6 (SMAD family member 6)
- MKS1 (MKS transition zone complex subunit 1)
- WDPCP (WD repeat containing planar cell polarity effector)
- NKX2-6 (NK2 homeobox 6)
- PTPN11 (protein tyrosine phosphatase non-receptor type 11)
- NOTCH1 (notch receptor 1)
- ZNF148 (zinc finger protein 148)
- RPS19 (ribosomal protein S19)
- MCTP2 (multiple C2 and transmembrane domain containing 2)
- NRAS (NRAS proto-oncogene, GTPase)
- PPP1CB (protein phosphatase 1 catalytic subunit beta)
- RAP1A (RAP1A, member of RAS oncogene family)
- TBL1Y (transducin beta like 1 Y-linked)
- LZTR1 (leucine zipper like post translational regulator 1)
- KDM6A (lysine demethylase 6A)
- FOXC1 (forkhead box C1)
- GDF1 (growth differentiation factor 1)
- MATR3 (matrin 3)
- GJA5 (gap junction protein alpha 5)
- CHD4 (chromodomain helicase DNA binding protein 4)
- RNU4ATAC (RNA, U4atac small nuclear)
- MEIS2 (Meis homeobox 2)
- MAP2K1 (mitogen-activated protein kinase kinase 1)

Gene list: Aortic coarctation
